# RUNX1 (RUNX family transcription factor 1)

Organism: Homo sapiens
Source: ChEA3 tissue library, fibroblast
Content: genes co-expressed with the factor in samples of this tissue

Co-expressed genes (300):
PEAK1, CACNA1C, TBX3, ZFP36L1, FOSL2, SAMD4A, DAAM2, CFLAR, BCL9L, CCN1, SOCS3, DENND2B, ZHX3, KLF7, SMAD7, AEBP1, NFAT5, MYADM, MXRA5, AMOTL2, MAML2, ETS1, GPR17, TANC2, WNT5A,
ZSWIM4, MED13L, ADAMTS2, VDR, CITED2, TNS3, KRT18P57, WIPF1, MIDN, SLFNL1, KIRREL1, TNRC18, CCDC71L, SAMD11P1, ALPK2, FRMD6, FARP1, FBXL7, CREBBP, SSTR1, ANTXR1, TNS1, TFAP2A, PPP1R26P1, BBS5,
LMCD1, ZFP36, MARCKSL1P1, NAV1, RP11-193I22.2, EVC, ZMIZ1, SFT2D2, PDGFRB, SERPING1, TLE4, NCOA6, TIPARP, IRS2, RBMS1, ADAMTS1, KIF26B, TYRO3P, MAP3K12, RASEF, H6PD, PALM2AKAP2, SZT2, ADGRA2, GLIS2,
CTIF, TEAD1, NFKB1, AMDHD1, PTPN21, GLIS3, COL1A1, RP11-192H23.4, WTIP, PRDM2, KCTD10, MRTFA, THBS2, KLF6, ADAMTSL3, CTDSP2, DUSP1, COL16A1, ALDH1L2, RP11-98J23.1, SERTAD2, VGLL3, CHD2, MEF2D, CSF1,
OSMR, BOC, ABL2, USP53, NFKBIZ, SRCAP, EXT1, SLC27A1, GAS1, MAB21L1, FAM241A, LRP1, AC008522.1, MTND4P12, KDM2A, COL12A1, PARP15, C1RL, LMO7, PACS1, AHRR, PATL1, MECP2, LATS2, ZNF217,
REL, SIPA1L1, CNTNAP1, ITPRIPL2, BGN, MTCL2, RAI1, TMEM212, FOSB, MT-ND5, METTL21A, CYSLTR1, TIMP2, TNS2, SULT1B1, FMN2, CAMTA2, CREB3L2, MYOF, GLI3, SKI, MRC2, KANK2, RIC1, KDM6B,
BCL2L2, NCOR2, HDAC7, ARHGAP23, NPIPA1, BCL6, CYP3A5, IL1R1, CRIPTOP6, ADGRD1, FNDC3B, MORC4, LRRFIP2, SBNO2, TTC7A, CDC42EP3P1, MED15, BAHCC1, C1R, SETD1B, MNT, PLEKHM1, PPP1R18, FAM228B, PXDC1,
DAB2, RP11-253M7.3, TNIP1, CEMIP, SOD2, SYDE1, CTB-75G16.1, ANO6, PFKFB3, SH3PXD2A, SRC, SIRPA, COBLL1, PODN, RASAL2, HNRNPRP1, RP11-346C16.2, KIAA1328, STARD13, ADAM33, HIVEP2, KLHL29, PARVA, TRIM8, CFAP54,
SPEG, ATP2A2, CNOT12, MICAL3, MKX, CICP14, PML, RIN3, HNRNPA1P49, HSPG2, RGMB, C15orf40, NFIC, DOCK10, ZC3H12A, SVEP1, FOXJ2, GRIA3, COL1A2, CH17-472G23.4, SSC5D, ZEB2, MYO1C, DMWD, ATN1,
SHROOM3, PTPRM, ERAP1, THBS1, HERC2P9, ADAM12, MTCYBP18, MAP4, CTDSP1, NPAS2, MEIS2, NBPF10, RP11-848G14.5, COL5A1, CSNK1D, AKAP13, PPARD, RBMS2, TTLL3, GCSAM, RP11-567G24.1, PKD2, VGLL4, CALD1, WDPCP,
ABHD17AP3, LAMB2, RP11-239C9.1, SMARCA2, BLOC1S6, RP11-397P13.6, FTO, IQSEC1, C1S, CSRNP1, COL15A1, MMP2, ARHGEF17, NAV2, ARID1B, STIM1, FRK, NDST1, KCTD11, RHOB, PTK7, PPFIBP1, BACE1, PRRX1, TWIST2,
CLIP3, DLC1, ARHGAP21, RBPMS, SNX33, PLEKHG2, NID1, STAT6, DVL3, JDP2, MARF1, KLF2, FNDC1, SAMD4B, ABCC3, RERE, KLF9, NLRC5, ATP9B, PLXND1, DOCK7, CRTC3, ELF4, SEC24D, FHOD3
